Organism: Homo sapiens
Source: Enrichr library Orphanet Augmented 2021
Set type: genes associated with a disease
Resource: http://www.orphadata.org/

Genes (101):
- AADAT (aminoadipate aminotransferase)
- ABCG4 (ATP binding cassette subfamily G member 4)
- ADAM11 (ADAM metallopeptidase domain 11)
- ADGRB2 (adhesion G protein-coupled receptor B2)
- ANKRD13B (ankyrin repeat domain 13B)
- ANTXR1 (ANTXR cell adhesion molecule 1)
- APLP1 (amyloid beta precursor like protein 1)
- ARHGAP39 (Rho GTPase activating protein 39)
- ARHGEF25 (Rho guanine nucleotide exchange factor 25)
- ASIC1 (acid sensing ion channel subunit 1)
- ASPHD1 (aspartate beta-hydroxylase domain containing 1)
- ASPNAT (aspartate N-acetyltransferase)
- B4GALNT1 (beta-1,4-N-acetyl-galactosaminyltransferase 1)
- B4GALNT4 (beta-1,4-N-acetyl-galactosaminyltransferase 4)
- B4GALT2 (beta-1,4-galactosyltransferase 2)
- B4GAT1 (beta-1,4-glucuronyltransferase 1)
- BCAN (brevican)
- BCAR1 (BCAR1 scaffold protein, Cas family member)
- BRSK1 (BR serine/threonine kinase 1)
- C1QL1 (complement C1q like 1)
- C1QL4 (complement C1q like 4)
- CAMK2N2 (calcium/calmodulin dependent protein kinase II inhibitor 2)
- CAP2 (cyclase associated actin cytoskeleton regulatory protein 2)
- CASKIN1 (CASK interacting protein 1)
- CASKIN2 (CASK interacting protein 2)
- CBARP (CACN subunit beta associated regulatory protein)
- CDK5R2 (cyclin dependent kinase 5 regulatory subunit 2)
- CDR2L (cerebellar degeneration related protein 2 like)
- CERS1 (ceramide synthase 1)
- CHN1 (chimerin 1)
- CHST3 (carbohydrate sulfotransferase 3)
- CIT (citron rho-interacting serine/threonine kinase)
- CSPG5 (chondroitin sulfate proteoglycan 5)
- CTXN1 (cortexin 1)
- DLX1 (distal-less homeobox 1)
- DNM1 (dynamin 1)
- DPF1 (double PHD fingers 1)
- EEF1A2 (eukaryotic translation elongation factor 1 alpha 2)
- ELOVL2 (ELOVL fatty acid elongase 2)
- ENAH (ENAH actin regulator)
- EPB41L1 (erythrocyte membrane protein band 4.1 like 1)
- FAM131C (family with sequence similarity 131 member C)
- FAM171A2 (family with sequence similarity 171 member A2)
- FERMT2 (FERM domain containing kindlin 2)
- FJX1 (four-jointed box kinase 1)
- FKBP10 (FKBP prolyl isomerase 10)
- FOXRED2 (FAD dependent oxidoreductase domain containing 2)
- GLRB (glycine receptor beta)
- GPC1 (glypican 1)
- GPR176 (G protein-coupled receptor 176)
- GPRIN1 (G protein regulated inducer of neurite outgrowth 1)
- HSPA12A (heat shock protein family A (Hsp70) member 12A)
- IL17D (interleukin 17D)
- KCNIP3 (potassium voltage-gated channel interacting protein 3)
- KIF7 (kinesin family member 7)
- LARP6 (La ribonucleoprotein 6, translational regulator)
- LRP4 (LDL receptor related protein 4)
- MAP1B (microtubule associated protein 1B)
- MAPK8IP1 (mitogen-activated protein kinase 8 interacting protein 1)
- MEIS3 (Meis homeobox 3)
- MGAT5B (alpha-1,6-mannosylglycoprotein 6-beta-N-acetylglucosaminyltransferase B)
- MORN4 (MORN repeat containing 4)
- MPP2 (MAGUK p55 scaffold protein 2)
- MTCL1 (microtubule crosslinking factor 1)
- MTSS2 (MTSS I-BAR domain containing 2)
- NCS1 (neuronal calcium sensor 1)
- NDRG4 (NDRG family member 4)
- NLGN2 (neuroligin 2)
- NR2F1 (nuclear receptor subfamily 2 group F member 1)
- NR2F2 (nuclear receptor subfamily 2 group F member 2)
- NRSN2 (neurensin 2)
- ONECUT2 (one cut homeobox 2)
- PACSIN3 (protein kinase C and casein kinase substrate in neurons 3)
- PCGF2 (polycomb group ring finger 2)
- PFN2 (profilin 2)
- POPDC3 (popeye domain cAMP effector 3)
- PPFIA3 (PPFI scaffold protein A3)
- RBFOX2 (RNA binding fox-1 homolog 2)
- REEP2 (receptor accessory protein 2)
- SCD (stearoyl-CoA desaturase)
- SEPTIN8 (septin 8)
- SEZ6L2 (seizure related 6 homolog like 2)
- SH2D5 (SH2 domain containing 5)
- SLC26A10P (solute carrier family 26 member 10, pseudogene)
- SMIM45 (small integral membrane protein 45)
- SPIRE1 (spire type actin nucleation factor 1)
- SRRM3 (serine/arginine repetitive matrix 3)
- STC2 (stanniocalcin 2)
- STXBP1 (syntaxin binding protein 1)
- TEAD1 (TEA domain transcription factor 1)
- TENM3 (teneurin transmembrane protein 3)
- TMEM132A (transmembrane protein 132A)
- TMEM198 (transmembrane protein 198)
- TMEM59L (transmembrane protein 59 like)
- TUBB3 (tubulin beta 3 class III)
- VAX2 (ventral anterior homeobox 2)
- VGF (VGF nerve growth factor inducible)
- VPS37D (VPS37D subunit of ESCRT-I)
- WASF1 (WASP family member 1)
- YWHAG (tyrosine 3-monooxygenase/tryptophan 5-monooxygenase activation protein gamma)
- ZIC2 (Zic family zinc finger 2)

Gene set: Autosomal recessive spastic paraplegia type 26 ORPHA:101006
